congenital amegakaryocytic thrombocytopenia
Homo sapiens, Alliance of Genome Resources disease annotations

A thrombocytopenia that is characterized by a severe reduction in megakaryocyte and platelet numbers.

Identifier: DOID:0090118
Synonyms: CAMT; congenital amegakaryocytic thrombocytopenic purpura
Parent terms: is a autosomal recessive disease; is a physical disorder; is a thrombocytopenia
Child terms with annotated genes: congenital amegakaryocytic thrombocytopenia 2 (1); congenital amegakaryocytic thrombocytopenia 1 (1)
Evidence codes: IEA electronic annotation

Associated genes (1):
- MPL (MPL proto-oncogene, thrombopoietin receptor): implicated via orthology, IEA based on Mpl (Mmu), mpl (Dre)

Further genes annotated to more specific terms (1):
- THPO (thrombopoietin)
